Organism: Saccharomyces cerevisiae S288C
Source: Gene Ontology annotations
Aspect: molecular function
Evidence codes: EXP inferred from experiment; IBA biological aspect of ancestor; IDA direct assay; IEA electronic annotation

Genes annotated directly (1):
- MET22: enables, EXP PMID:10656801; IDA PMID:7809627; IEA; IBA

GO term: 3'(2'),5'-bisphosphate nucleotidase activity
Catalysis of the reaction: adenosine 3',5'-bisphosphate + H2O = adenosine 5'-phosphate + phosphate.
Identifier: GO:0008441
Synonyms: 3'(2'),5' bisphosphate nucleotidase activity
Parent terms: is a nucleotidase activity
